Organism: Bos taurus
Source: Gene Ontology annotations
Aspect: biological process
Evidence codes: ISS sequence or structural similarity

Genes annotated directly (2):
- SKA1 (spindle and kinetochore associated complex subunit 1): involved in, ISS
- SKA3 (spindle and kinetochore associated complex subunit 3): involved in, ISS

GO term: negative regulation of mitotic spindle assembly checkpoint signaling
Any process that stops, prevents, or reduces the frequency, rate or extent of negative regulation of mitotic spindle assembly checkpoint signaling.
Identifier: GO:0140499
Parent terms: is a negative regulation of cell cycle process; is a positive regulation of mitotic metaphase/anaphase transition; is a positive regulation of mitotic sister chromatid segregation; is a negative regulation of spindle checkpoint; is a regulation of mitotic cell cycle spindle assembly checkpoint
Regulates: negatively regulates mitotic spindle assembly checkpoint signaling
